MUC1-related autosomal dominant tubulointerstitial kidney disease
Homo sapiens, Orphanet rare diseases and associated genes

A rare autosomal dominant tubulointerstitial kidney (ADTKD) disease due to MUC1 mutations characterized clinically by a bland urinalysis (absence of blood or protein in the urine), and chronic kidney disease leading to end-stage kidney disease (ESKD) between 20 and 80 years.

Identifier: ORPHA:88949
Parent terms: is a Autosomal dominant tubulointerstitial kidney disease; is a Renal ciliopathy

Associated genes (1):
- MUC1 (mucin 1, cell surface associated): disease-causing germline mutation(s), PMID:23396133 PMID:24509297
